# Plasma Cell Dyscrasia

Organism: Homo sapiens
Source: Harmonizome dataset DisGeNET Gene-Disease Associations
Set type: disease
Association: gene-disease associations curated from genetic association studies
Measurement: genetic association by data aggregation from genome-wide association and other genetic association studies

Genes (35):
TNFRSF17, CCND2, HSP90AA1, MS4A1, BCL10, MAP2K7, KRAS, EGLN3, CDKN2B, VEGFA, RB1, DIS3, IL6, LDLRAP1, TP53, EGLN1, CEACAM6, EPHB2, IGH, CD40, CDKN2A, CCND1, MYOM2, SUMO1, BCL2,
MAPK1, TP73, DCC, SELPLG, HRAS, NRAS, PSAP, KRT20, NCAM1, IL4

Link: https://www.disgenet.org/browser/0/1/0/C1136084
